biomineral tissue development (GO:0031214)
Mus musculus, miEAA, GO Annotations indirect mature

microRNAs (9):
mmu-let-7b-5p, mmu-miR-714, mmu-miR-223-3p, mmu-miR-185-5p, mmu-miR-3473a, mmu-miR-5101, mmu-miR-155-5p, mmu-miR-882, mmu-miR-741-3p
